negative regulation of extrinsic apoptotic signaling pathway (GO:2001237)
Rattus norvegicus, miEAA, GO Annotations indirect mature

microRNAs (15):
rno-miR-1-3p, rno-miR-130a-3p, rno-miR-150-5p, rno-miR-203a-3p, rno-miR-206-3p, rno-miR-21-5p, rno-miR-290, rno-miR-29a-3p, rno-miR-29b-3p, rno-miR-30a-5p, rno-miR-30b-5p, rno-miR-30c-5p, rno-miR-30e-5p, rno-miR-320-3p, rno-miR-382-5p
